GO term: large ribosomal subunit rRNA binding
Species: Arabidopsis thaliana
Database: Gene Ontology annotations
Description: Binding to large ribosomal subunit RNA (LSU rRNA), a constituent of the large ribosomal subunit. In S. cerevisiae, this is the 25S rRNA.
Identifier: GO:0070180
Synonyms: 25S rRNA binding; LSU rRNA binding
Parent terms: is a rRNA binding
Aspect: molecular function
Evidence codes: IBA biological aspect of ancestor; IDA direct assay

Genes annotated directly (1):
- RH39 (RH39): enables, IDA PMID:20561259

Genes annotated directly: enables, IBA (16):
AT1G04480 AT2G33370 AT2G37190 AT2G40010 AT2G40360 AT3G09200 AT3G11250 AT3G53430 AT5G14520 AT5G46160 AT5G51610 AT5G60670 emb2171 HLL PRPL11 rpl14
